GO term: fluoride export across plasma membrane
Species: Aspergillus nidulans FGSC A4
Database: Gene Ontology annotations
Description: The directed movement of fluoride ions from inside of a cell, across the plasma membrane and into the extracellular region.
Identifier: GO:0140116
Parent terms: is a export across plasma membrane; is a fluoride transmembrane transport
Aspect: biological process
Evidence codes: IBA biological aspect of ancestor

Genes annotated directly (1):
- ANIA_02132 (FluC/FEX family fluoride channel): involved in, IBA
